Transcription factor: LCOR (ligand dependent nuclear receptor corepressor)
Species: Homo sapiens
Database: ChEA3 tissue library, prostate
Content: genes co-expressed with the factor in samples of this tissue

Co-expressed genes (300):
RC3H1, NHLRC2, CCDC186, ZBTB37, RNF169, PIK3C2A, DICER1, BRAF, RALGAPA1, POU2F1, SMG1, ARIH1, USP6NL, ZNF652, NF1, NOTCH2NLA, BMS1P1, ASH1L, ZNF708, OMG, NFAT5, TET1, HELZ, VPS13C, AKAP11,
TBC1D12, TAOK1, INO80D, ZNF37A, MDM4, ZBED6, GPATCH2L, CEP350, ARHGEF12, MYSM1, XRN1, RP11-453N18.1, UBN2, EPC1, DENND4A, AFF4, HIPK3, RAB3IP, SBF2, KRABD5, TRIM44, USP47, BRWD1, AC092881.1, MINDY2,
PHC3, MGA, USF3, LATS1, PSMD10P1, MPV17L, ARHGAP12, TET2, PYGO1, DIP2C-AS1, TRIP11, HAPSTR1, INTS6, TOR1AIP2, FGD4, KMT2A, SMG1P3, EDRF1, ARID2, LRRC37B, ZBTB44, ATG2B, RAB30, GDAP2, MRTFB,
SMG1P1, INSYN2A, AGO3, USP34, MYO9A, ARHGAP32, SCAF11, MKLN1, NUFIP2, ZNF33A, ZNF507, ARID5B, BBIP1, ELK4, KANSL1L, LARP4B, PCF11, SECISBP2L, ACADSB, CHD2, ATAD2B, ZNF33B, TIMM23B, RESF1, FRYL,
RP11-347C12.1, ZNF280D, FBXL20, PUS7L, EXOSC6, CPEB3, BIRC6, TRDMT1, ZNF790, PRR14L, ZNF431, CACNB2, ZNF493, GOLGB1, MON2, ZNF529, ZNF264, AAK1, QRSL1P3, RP11-226E21.4, ZNF124, LRP6, GPR18, PIAS1, DDI2,
AP000769.1, RORA, MAP3K2, CRYBG3, HYCC2, CLIP1, CCSER2, WDFY3, TAB3, LNPEP, FAM13C, TAS2R30, KMT2C, POU5F2, ZNF451, AC074367.1, B3GALNT2, RP11-142C4.5, ZDHHC21, TNRC6B, ZNF407, MACF1, ZNF207, RP3-406A7.5, AC002543.2,
ESRRG, RUFY2, GABPB1, USP3, BTAF1, ZNF571, ATF7IP, TIGD1, ZNF586, ZNF808, TRPM7, RABEP1, LRP2BP, RASGRP1, SLC35A3, TVP23C, RP11-473O4.1, PRKAA2, LPP, RAB11FIP2, ATXN2, PATJ, MED28, GCC2, DNAH14,
ZNF587B, LRRTM2, SPATA6L, N4BP2L2, CFL1P1, TRIM33, LHFPL5, RP11-646I6.3, FNIP1, DYNAP, KIAA0825, ELF2, VPS13D, DNAJB14, SHLD2, MLLT10, EMSY, RFX3, SPG11, TCP11L2, SLC25A16, TC2N, ZNF442, ZNF141, VTI1A,
SLX4IP, DISC1, ZNF81, TCF7L2, SMAD2, PARP8, CFAP70, ZNF470, MLH3, LIN7C, ZNF480, TLK1, DCLRE1C, RAB21, SLF2, WNK1, SMAD4, ABCC4, SYNRG, MFSD1P1, RP11-332O19.2, AK3P5, CRLF3, EXPH5, RP5-916O11.3,
ZNF268, NPIPB4, IKZF5, PPM1A, ATOSA, ZNF417, CDYL2, RP11-157K17.5, AFF1, ZNF621, NEDD4L, WDR7, SFT2D2, PAWR, DPY19L3, TUT4, SAR1B, CD46, PIAS2, MYO5C, RALGAPB, COBLL1, ZNF460, DAAM1, GAN,
B4GALNT2, PFN1P2, ATXN7, TATDN1P1, TAS2R64P, RP11-8L18.2, RP11-437B10.1, HOOK3, NPM1P26, GPR22, ZNF37BP, CCDC7, BTRC, ERCC6L2, LHX4, ZNF891, PHLPP2, NFIA, PCCA, RP5-1021I20.4, CACUL1, ZNF721, RELCH, AVL9, HERC1,
ZNF91, NBPF9, DDHD1, KDM7A, RP11-274B21.1, ZNF782, KIF1B, DNAL1, RLIM, TTBK2, TSPAN19, RSKR, ZNF559-ZNF177, CCDC91, GTF2IP7, RAB3B, ZRANB1, PLEKHA5, GLYATL1P1, SHPRH, DMXL1, MDM2, RANBP2, LRRC37A3, MED13L
